Organism: Caenorhabditis elegans
Source: WormEnrichr library InterPro Domains 2019
Set type: genes whose proteins contain a domain or belong to a family

Genes (38):
- igdb-2 (Ig-like and fibronectin type-III domain-containing protein 2)
- dig-1 (Mesocentin)
- oig-1 (Immunoglobulin domain-containing protein oig-1)
- zig-7 (Zwei Ig domain protein zig-7)
- unc-5 (Netrin receptor unc-5)
- sma-10 (Leucine-rich repeats and immunoglobulin-like domains protein sma-10)
- ptp-3 (Tyrosine-protein phosphatase Lar-like;protein-tyrosine-phosphatase)
- ver-4 (Tyrosine-protein kinase receptor ver-4)
- syg-1 (Ig-like domain-containing protein;Synaptogenesis protein syg-1)
- clr-1 (Receptor-type tyrosine-protein phosphatase;protein-tyrosine-phosphatase)
- oig-4 (Immunoglobulin domain-containing protein oig-4)
- egl-15 (Myoblast growth factor receptor egl-15;receptor protein-tyrosine kinase)
- zig-5 (Zwei Ig domain protein zig-5)
- ver-3 (Tyrosine-protein kinase receptor ver-3)
- igdb-1 (Ig-like and fibronectin type-III domain-containing protein 1)
- dim-1 (Disorganized muscle protein 1)
- ver-1 (Protein ver-1)
- zig-6 (Zwei Ig domain protein zig-6)
- sax-3 (Protein sax-3)
- zig-2 (Zwei Ig domain protein zig-2)
- ptrg-1 (Tyrosine-protein phosphatase 4)
- rig-4 (Protein sidekick homolog)
- pxn-1 (Peroxidasin homolog pxn-1)
- zig-8 (Zwei Ig domain protein zig-8)
- zig-3 (Zwei Ig domain protein zig-3)
- rig-6 (Contactin rig-6)
- mig-6 (Papilin)
- unc-89 (Muscle M-line assembly protein unc-89)
- zig-4 (Zwei Ig domain protein zig-4)
- syg-2 (Nephrin;Synaptogenesis protein syg-2)
- madd-4 (Protein madd-4)
- rig-3 (Neuronal immunoglobulin domain-containing protein rig-3)
- cam-1 (Tyrosine-protein kinase receptor cam-1)
- unc-22 (Twitchin;non-specific serine/threonine protein kinase)
- zig-1 (Zwei Ig domain protein zig-1)
- iglr-2 (Immunoglobulin domain and leucine-rich repeat-containing protein 2)
- unc-52 (Basement membrane proteoglycan;Basement membrane-specific heparan sulfate proteoglycan core protein;Ig-like domain-containing protein)
- ttn-1 (Ig-like domain-containing protein;Titin;Titin homolog)

Set: Immunoglobulin-like domain
